# neurotransmitter secretion (GO:0007269)

Organism: Homo sapiens
Source: miEAA, GO Annotations indirect mature

microRNAs (313):
hsa-miR-4433a-5p, hsa-miR-34a-3p, hsa-miR-6881-3p, hsa-miR-7844-5p, hsa-miR-376c-5p, hsa-miR-4478, hsa-miR-761, hsa-miR-551b-5p, hsa-miR-127-5p, hsa-miR-1538, hsa-miR-103a-3p, hsa-miR-129-5p, hsa-miR-1225-3p, hsa-miR-3613-3p, hsa-miR-30a-5p, hsa-miR-301b-3p, hsa-miR-4320, hsa-miR-4728-5p, hsa-miR-143-5p, hsa-miR-541-5p, hsa-miR-6079, hsa-miR-4691-5p, hsa-miR-107, hsa-miR-6763-5p, hsa-miR-1224-3p,
hsa-miR-22-3p, hsa-miR-106b-5p, hsa-miR-3679-3p, hsa-miR-10a-5p, hsa-miR-548as-3p, hsa-miR-3691-5p, hsa-miR-3908, hsa-miR-365b-3p, hsa-miR-148b-3p, hsa-miR-342-3p, hsa-miR-7110-3p, hsa-miR-615-3p, hsa-miR-6797-5p, hsa-miR-1236-3p, hsa-miR-5683, hsa-miR-6766-5p, hsa-miR-4520-3p, hsa-miR-6780a-3p, hsa-miR-3135b, hsa-miR-6515-3p, hsa-miR-335-5p, hsa-miR-1-3p, hsa-miR-26b-5p, hsa-miR-676-5p, hsa-miR-1343-5p,
hsa-miR-195-5p, hsa-miR-101-3p, hsa-miR-3185, hsa-miR-6133, hsa-miR-200a-3p, hsa-miR-409-3p, hsa-miR-378a-3p, hsa-miR-1249-5p, hsa-miR-33a-5p, hsa-miR-575, hsa-miR-5680, hsa-miR-4500, hsa-miR-6875-3p, hsa-miR-4490, hsa-miR-6809-3p, hsa-let-7f-5p, hsa-miR-32-5p, hsa-miR-371a-5p, hsa-miR-6826-3p, hsa-miR-4311, hsa-miR-4295, hsa-miR-2276-3p, hsa-miR-4435, hsa-miR-147a, hsa-miR-8071,
hsa-miR-548h-3p, hsa-miR-6852-5p, hsa-miR-4257, hsa-miR-548z, hsa-miR-4745-3p, hsa-miR-125b-5p, hsa-miR-671-5p, hsa-miR-16-5p, hsa-miR-6748-5p, hsa-miR-8485, hsa-miR-539-5p, hsa-miR-6501-5p, hsa-miR-301a-3p, hsa-miR-375-3p, hsa-miR-6825-5p, hsa-miR-4632-3p, hsa-miR-7106-5p, hsa-miR-432-5p, hsa-miR-372-5p, hsa-miR-4510, hsa-miR-371b-5p, hsa-miR-6775-5p, hsa-miR-376b-5p, hsa-let-7d-5p, hsa-miR-6130,
hsa-miR-548az-5p, hsa-miR-130b-3p, hsa-miR-7113-3p, hsa-miR-148a-3p, hsa-miR-3619-5p, hsa-miR-505-5p, hsa-miR-4284, hsa-miR-4779, hsa-miR-3155b, hsa-miR-1260a, hsa-miR-4753-3p, hsa-miR-498-5p, hsa-miR-4458, hsa-miR-302c-5p, hsa-miR-548d-3p, hsa-miR-4786-3p, hsa-miR-5581-5p, hsa-miR-4469, hsa-miR-3974, hsa-miR-4723-5p, hsa-miR-218-5p, hsa-miR-7162-3p, hsa-miR-6785-5p, hsa-miR-4676-5p, hsa-miR-574-5p,
hsa-miR-205-3p, hsa-miR-6783-5p, hsa-miR-6799-5p, hsa-miR-922, hsa-miR-20a-5p, hsa-miR-367-5p, hsa-miR-34a-5p, hsa-miR-7854-3p, hsa-miR-196a-5p, hsa-miR-484, hsa-miR-214-3p, hsa-miR-363-5p, hsa-miR-4699-3p, hsa-miR-4430, hsa-miR-525-3p, hsa-miR-4667-3p, hsa-miR-3150a-3p, hsa-miR-891a-3p, hsa-miR-7114-5p, hsa-miR-3929, hsa-miR-6756-5p, hsa-miR-8064, hsa-miR-124-3p, hsa-miR-6715b-3p, hsa-miR-602,
hsa-miR-6745, hsa-miR-6127, hsa-miR-7160-5p, hsa-miR-765, hsa-miR-1908-5p, hsa-miR-663a, hsa-miR-6883-5p, hsa-miR-4708-3p, hsa-miR-544a, hsa-miR-6731-5p, hsa-miR-4647, hsa-miR-130a-3p, hsa-miR-519d-3p, hsa-miR-6129, hsa-miR-30d-5p, hsa-miR-3646, hsa-miR-454-3p, hsa-miR-4483, hsa-miR-6792-3p, hsa-miR-15b-5p, hsa-miR-1470, hsa-miR-95-5p, hsa-miR-4678, hsa-miR-6787-5p, hsa-let-7c-5p,
hsa-miR-4638-5p, hsa-miR-199a-5p, hsa-miR-6793-3p, hsa-miR-4698, hsa-miR-4426, hsa-miR-532-5p, hsa-miR-1304-3p, hsa-let-7b-5p, hsa-miR-6760-5p, hsa-miR-543, hsa-miR-4652-3p, hsa-miR-4423-5p, hsa-miR-548k, hsa-miR-8085, hsa-miR-4671-3p, hsa-let-7i-5p, hsa-miR-744-5p, hsa-miR-616-5p, hsa-miR-6789-3p, hsa-let-7e-5p, hsa-miR-25-3p, hsa-miR-98-5p, hsa-miR-6741-3p, hsa-miR-33b-5p, hsa-miR-30c-5p,
hsa-miR-1260b, hsa-miR-30b-5p, hsa-miR-3190-3p, hsa-miR-8056, hsa-miR-5090, hsa-miR-6890-3p, hsa-miR-3666, hsa-miR-7-5p, hsa-miR-5582-3p, hsa-miR-4539, hsa-miR-6870-5p, hsa-miR-122-5p, hsa-miR-136-5p, hsa-miR-3652, hsa-miR-141-3p, hsa-miR-4774-5p, hsa-miR-7155-3p, hsa-miR-6818-5p, hsa-miR-149-3p, hsa-miR-423-5p, hsa-miR-3688-5p, hsa-miR-1537-5p, hsa-miR-1307-3p, hsa-miR-8089, hsa-miR-3175,
hsa-miR-302a-5p, hsa-miR-6077, hsa-miR-152-3p, hsa-miR-3943, hsa-miR-4291, hsa-miR-4752, hsa-miR-4641, hsa-miR-130b-5p, hsa-let-7g-5p, hsa-miR-877-3p, hsa-miR-20b-5p, hsa-miR-374a-5p, hsa-miR-1252-3p, hsa-miR-5003-3p, hsa-miR-4796-3p, hsa-miR-885-3p, hsa-miR-4449, hsa-miR-1248, hsa-miR-4768-5p, hsa-miR-607, hsa-miR-4292, hsa-miR-711, hsa-miR-7111-5p, hsa-miR-4297, hsa-miR-6833-3p,
hsa-miR-8054, hsa-miR-3141, hsa-miR-744-3p, hsa-miR-6753-5p, hsa-miR-1267, hsa-miR-5698, hsa-miR-5196-3p, hsa-miR-328-3p, hsa-miR-4662b, hsa-miR-4778-3p, hsa-miR-373-5p, hsa-miR-504-3p, hsa-miR-548ac, hsa-miR-212-5p, hsa-miR-2392, hsa-miR-6828-5p, hsa-miR-421, hsa-miR-1247-3p, hsa-miR-365a-3p, hsa-miR-155-5p, hsa-miR-21-5p, hsa-miR-524-3p, hsa-miR-15a-5p, hsa-miR-3143, hsa-miR-6807-5p,
hsa-let-7a-5p, hsa-miR-6134, hsa-miR-646, hsa-miR-4480, hsa-miR-548av-5p, hsa-miR-6791-5p, hsa-miR-331-3p, hsa-miR-939-5p, hsa-miR-3155a, hsa-miR-93-5p, hsa-miR-665, hsa-miR-4462, hsa-miR-548t-5p, hsa-miR-6499-3p, hsa-miR-17-5p, hsa-miR-4700-5p, hsa-miR-374b-5p, hsa-miR-3184-5p, hsa-miR-6867-5p, hsa-miR-3617-3p, hsa-miR-5002-3p, hsa-miR-19b-3p, hsa-miR-4667-5p, hsa-miR-202-3p, hsa-miR-3674,
hsa-miR-30e-5p, hsa-miR-548bb-3p, hsa-miR-3182, hsa-miR-186-3p, hsa-miR-1825, hsa-miR-1202, hsa-miR-138-2-3p, hsa-miR-1228-3p, hsa-miR-1293, hsa-miR-5693, hsa-miR-3138, hsa-miR-339-5p, hsa-miR-7111-3p
